RGS16 (Homo sapiens): relations recorded in curated interaction databases

RGS16 interacts with CREB3L2 (IntAct/BioGRID) [PMID 21988832]; CSK (BIND/BioGRID/HPRD) [PMID 12588871]; E2F1 (BIND) [PMID 12808131]; EGFR (BioGRID/HPRD) [PMID 11602604, 12588871]; GDE1 (BioGRID/HPRD) [PMID 10760272]; GNA13 (BioGRID/HPRD) [PMID 14634662]; GNAI1 (BioGRID/HPRD) [PMID 10878019]; GNAI2 (BioGRID/HPRD) [PMID 9079700, 14634662]; GNAI3 (BioGRID/HPRD) [PMID 9079700, 10072511]; GNAO1 (BioGRID/HPRD) [PMID 9079700]; GNAQ (BioGRID/HPRD) [PMID 14634662]; GNAT1 (HPRD) [PMID 10878019]; LYN (BIND/BioGRID/HPRD) [PMID 12588871]; MAX (BIND) [PMID 12808131]; MYC (BIND) [PMID 12808131]; SRC (BIND/BioGRID/HPRD) [PMID 12588871]; ST14 (IntAct/BioGRID) [PMID 21988832]; TAF1 (BIND) [PMID 12808131]; TOP3B (BioGRID) [PMID 35748872]; ZFP36 (BioGRID) [PMID 21784977].